# 399 min post first-cleavage Ce

Organism: Caenorhabditis elegans
Source: WormBase development annotations

The time period encompassing the 399th minute post first cleavage at 20 Centigrade with respect to Sulston's lineage tree.

Genes expressed at this stage: WBPaper00040986 (56):
ama-1, swsn-7, moe-3, ceh-21, egl-27, nhr-69, nhr-68, nhr-171, lsy-27, mab-5, R144.3, C50F7.5, mnm-2, alr-1, ceh-16, nhr-23, tps-2, elt-6, madf-10, pal-1, fkh-4, nhr-49, nfyb-1, ceh-43, elt-1,
ges-1, myrf-2, cep-1, dhhc-10, lin-26, rad-54.L2, ceh-41, cdc-5L, ttx-3, eor-1, pha-4, rbm-26, dsl-1, ceh-6, die-1, C25D7.10, cnd-1, zip-8, egl-5, saeg-2, unc-130, attf-4, nhr-25, pgp-3, sup-37,
sdz-28, tbx-8, lin-39, gadr-1, F21D5.9, glp-1

Identifier: WBls:0000510
Parent terms: is a occurrent; is a C. elegans life stage occurring during comma embryo; part of comma embryo Ce
